# Heart Septal Defects

Organism: Homo sapiens
Source: Enrichr library GeDiPNet 2023
Set type: genes associated with a disease
Resource: http://gedipnet.bicnirrh.res.in/

Genes (54):
PUF60, KMT2D, B3GALT6, NOTCH2, APC2, PCSK5, SETD2, ATN1, B3GLCT, RAP1A, SKI, MYH7, BCOR, MYMK, POLR1A, CHD7, EHMT1, PIGN, KDM6A, NSDHL, NSD1, RECQL4, COX7B, GABRD, HCCS,
RAP1B, ALG8, FLNA, RERE, CCNQ, MPL, PRDM16, NKX2-5, TXNL4A, LZTR1, RBM8A, ALG9, CDC42, CITED2, HOXD13, KIF7, MKS1, SOS2, HNRNPU, EXOC6B, SEMA3E, NDUFB11, UBR1, MCTP2, SMAD4,
KCNAB2, RMRP, DPF2, AFF4
